GO term: glycolipid translocation
Species: Bos taurus
Database: Gene Ontology annotations
Description: The translocation, or flipping, of glycolipid molecules from one monolayer of a membrane bilayer to the opposite monolayer.
Identifier: GO:0034203
Parent terms: is a lipid translocation; is a glycolipid transport
Aspect: biological process
Evidence codes: IBA biological aspect of ancestor; IEA electronic annotation

Genes annotated directly (1):
- RFT1 (RFT1 homolog): involved in, IBA; IEA
